Organism: Homo sapiens
Source: ChEA3 tissue library, endocrine glands
Content: genes co-expressed with the factor in samples of this tissue

Co-expressed genes (300):
RAB8B, KCNE4, PAGE5, AC004980.7, ZNF709, FBXO33, ZBTB11, ZNF844, CTD-2561J22.2, ZNF625-ZNF20, VCPKMT, ZNF350, IFRD1, AC004980.10, CSAG1, ADAM20, FRAT2, RRAGD, THAP12P3, SOCS4, SLC19A2, GPNMB, ARHGAP5, BAG4, ZNF14,
TNFAIP6, RBM24, MKLN1, ZNF887P, MCM7, MAGEA2B, RRN3, HDGFL1, CHD1, GNRH1, HACD2, LAMP2, PPM1AP1, PSEN1, ZBTB34, KLHL11, MAGEA2, HNRNPCP7, TPST1, MTND4P32, SEPTIN7P6, MAGEC2, MAGEA12, HRK, AMD1,
GAPVD1, ZNF441, RBL1, RP11-1070B7.2, HBP1, ZNF680P1, FANCB, WDR49, NCR3LG1, TAF9, FERMT2, INSYN2A, PAGE2, CTD-2540L5.9, ODC1, ZSCAN22, CSAG4, MTND5P26, RALGAPA1P1, ZNF433, LIN54, ZNF136, ZNF878, ZNF44, ZNF35,
MARK2P8, ZNF317, RLF, STRIP2, ZNF8-ERVK3-1, AKAP9, NUFIP2, NPAT, PPP1R15A, CFHR3, RBM15, HMGB1P14, CENPQ, NEU1, VCX3A, MAGEA10, RP11-753G20.2, SAR1A, CTDSPL2, SLC7A5P2, RP4-814D15.1, XRCC3, PNP, BARD1, CNTRL,
RASAL2, ZNF473, LTN1, ELL, NUP153, YWHAG, RP11-1070B7.3, ARIH1, ZFYVE1, BAZ1B, OR2W6P, MAGEA3, TMEM38B, PEX13, RCOR1, NUP58, RP11-330M2.4, CNOT4, USP36, PPM1D, DNTTIP2, XRCC2, ZNF776, ZNF586, PTGS2,
SHOX2, HIF1A, TMEM38A, ZNF654, DYRK3, VCX3B, RP11-272L13.4, ZNF627, RP11-30H9.1, AC073091.2, GPR3, FAM111B, TYW1B, HES4, ZNF367, BRI3, ZNF644, TET1P1, YES1, C9orf153, HASPIN, NBPF26, WNT16, HEPACAM2, LSMEM1,
KLHL26, HAUS2, GARRE1, ALKBH1, LCORL, VGF, SPATA31F1, CTD-2114J12.1, ADM, BRAF, ADCY10, EZH2, KLHL15, MEX3D, AHR, ILRUN, RP11-959I15.1, EGFL6, USP37, CYCS, MIA, CEND1, KRT18P54, CDK2, MEX3C,
ZNF484, ZNF695, ULBP3, E2F1, SUCLA2P2, PEAK1, ADAM17, MAGEA1, GUCY2F, AC002429.5, H2BC12L, NOTCH2NLA, ZNF805, ARL5B, C2orf66, RHEB, REV3L, RPL21P121, CTBP2P8, SGPP1, MEX3B, SRPK2, USPL1, PLSCR2, SLC39A14,
COX6A1P2, GS1-124K5.12, AC002075.3, RNGTT, SEC61A2, CCDC18, RP11-393I2.2, RP3-406C18.2, CELF1, ZNF138, ZNF787, MED26, PAXBP1, YTHDF2, DDX18P1, KHDRBS3, ZNF442, AL590235.1, DPY19L2P3, CD70, MTCYBP32, ZNF292, VDAC1P12, LRRC66, AFG2B,
PDE12, ATAD2, PAQR3, UHRF2, EIF4A2P2, GLA, MAGEA5P, CBL, GPHRB, AL022344.2, RP11-225N10.3, ZSCAN25, FRYL, B3GNT5, M6PR, MYH13, CIPC, RP11-18B3.2, MOB1A, CCNH, RBBP4, RNF114, SMG1, RP11-235P11.1, CDKN2AIP,
RP13-228J13.6, SCML1, GEM, KPNA4, GLULP6, AKAP17BP, RP11-157K17.5, OR2L1P, RPL7AP65, ATAD5, MTATP6P19, SKIL, FEM1C, ZNF398, CHUK, DDX6, TFRC, FHIP1A, CTD-2006C1.10, ZNF451, C4orf46, MTPN, ADAM21, DTL, RAD17P2,
HELLS, WTAP, ARRDC3, POLR3D, ZBTB10, ZNF146, ISL2, RELT, GNL2, ZNF324, AC009541.1, MXD1, ZNF300, OR2B2, BAZ1A, RP11-14I17.1, OR2B6, PVR, EYA3, KCNG2, ZNF700, FOXD1, RP11-767N6.2, NAMPTP1, CTB-152G17.5

Transcription factor: ZNF394 (zinc finger protein 394)
